Relations of Homo sapiens RPL39 in curated interaction databases, through Pathway Commons

RPL39 interacts with AEBP2 (IntAct/BioGRID) [PMID 27705803]; APEX1 (BIND) [PMID 15674341]; ARAF (BioGRID) [PMID 25852190]; ASXL1 (IntAct/BioGRID) [PMID 27705803]; ATF2 (BIND) [PMID 15546613]; ATG13 (BioGRID) [PMID 35271311]; AXL (IntAct/BioGRID) [PMID 31980649]; BCAR1 (IntAct) [PMID 28007913]; BCR (IntAct) [PMID 31585087]; BUB1B (BioGRID) [PMID 25852190]; C9orf72 (IntAct) [PMID 29950492]; CAMK2A (IntAct/BioGRID) [PMID 31980649]; CANX (IntAct/BioGRID) [PMID 29568061]; CAPZB (BioGRID) [PMID 35271311]; CDC5L (BioGRID) [PMID 26344197]; CDK7 (IntAct/BioGRID) [PMID 29568061]; CPEB1 (BioGRID) [PMID 35140242]; CTCF (BioGRID) [PMID 35271311]; CTNNB1 (BIND) [PMID 15735679]; DDX21 (BioGRID) [PMID 35271311]; DDX5 (BIND) [PMID 15660129]; DDX6 (BioGRID) [PMID 35271311]; DRG1 (BioGRID) [PMID 35271311]; DUSP6 (IntAct/BioGRID) [PMID 31980649]; E2F1 (BIND) [PMID 11799066, 11799067].
RPL39 interacts with E2F4 (BIND) [PMID 11799066, 11799067, 15525513, 15782160]; E2F6 (IntAct/BioGRID) [PMID 27705803]; EIF2S3 (BioGRID) [PMID 35271311]; EIF3B (BioGRID) [PMID 35271311]; EIF5 (BioGRID) [PMID 35271311]; EMC9 (BioGRID) [PMID 35271311]; ENY2 (BioGRID) [PMID 35271311]; EP300 (BIND) [PMID 11314031]; ERBIN (IntAct) [PMID 31585087]; ERCC6 (BioGRID) [PMID 31722399]; ESR2 (BioGRID) [PMID 29509190]; FAU (IntAct) [PMID 25901680, 29143818]; FBL (IntAct/BioGRID) [PMID 29568061]; FOLR1 (BioGRID) [PMID 34185411]; FTSJ3 (BioGRID) [PMID 26344197]; GRB7 (IntAct/BioGRID) [PMID 31980649]; GSK3B (IntAct/BioGRID) [PMID 29568061]; GSPT1 (BioGRID) [PMID 35271311]; H3C1 (IntAct/BioGRID) [PMID 26527279, 29568061]; H3C10 (IntAct/BioGRID) [PMID 26527279, 29568061]; H3C11 (IntAct/BioGRID) [PMID 26527279, 29568061]; H3C12 (IntAct/BioGRID) [PMID 26527279, 29568061]; H3C2 (IntAct/BioGRID) [PMID 26527279, 29568061]; H3C3 (IntAct/BioGRID) [PMID 26527279, 29568061]; H3C4 (IntAct/BioGRID) [PMID 26527279, 29568061].
RPL39 interacts with H3C6 (IntAct/BioGRID) [PMID 26527279, 29568061]; H3C7 (IntAct/BioGRID) [PMID 26527279, 29568061]; H3C8 (IntAct/BioGRID) [PMID 26527279, 29568061]; H4C1 (BIND) [PMID 15688035]; H4C11 (BIND) [PMID 15688035]; H4C12 (BIND) [PMID 15688035]; H4C13 (BIND) [PMID 15688035]; H4C14 (BIND) [PMID 15688035]; H4C15 (BIND) [PMID 15688035]; H4C16 (BIND) [PMID 15688035]; H4C2 (BIND) [PMID 15688035]; H4C3 (BIND) [PMID 15688035]; H4C4 (BIND) [PMID 15688035]; H4C5 (BIND) [PMID 15688035]; H4C6 (BIND) [PMID 15688035]; H4C8 (BIND) [PMID 15688035]; H4C9 (BIND) [PMID 15688035]; HDAC1 (BIND) [PMID 15674334]; HMGB2 (BioGRID) [PMID 35271311]; HNRNPA2B1 (BioGRID) [PMID 22863883]; ILF3 (BioGRID) [PMID 35271311]; IRF2 (IntAct/BioGRID) [PMID 30833792]; ITFG1 (BioGRID) [PMID 25437307]; JUN (BIND) [PMID 15546613]; KDM5A (BIND) [PMID 15949438].
RPL39 interacts with KLF12 (BioGRID) [PMID 35140242]; KLF15 (BioGRID) [PMID 35140242]; KLF16 (BioGRID) [PMID 35140242]; KLF5 (BioGRID) [PMID 35140242]; KLF8 (BioGRID) [PMID 35140242]; L3MBTL4 (IntAct/BioGRID) [PMID 27705803]; LAMP1 (IntAct/BioGRID) [PMID 29568061]; LARP7 (BioGRID) [PMID 29845934]; LCOR (IntAct/BioGRID) [PMID 27705803]; LRRK2 (IntAct) [PMID 24725412]; MED1 (BIND) [PMID 15989967]; MED21 (BIND) [PMID 15989967]; MEPCE (BioGRID) [PMID 29845934]; METAP2 (BioGRID) [PMID 35271311]; MITF (BIND) [PMID 15716956]; MYC (BIND/BioGRID) [PMID 15856024, 35013218]; MYCN (BioGRID) [PMID 35013218]; NCAPH (BioGRID) [PMID 35271311]; NKX2-5 (BioGRID) [PMID 35140242]; OAS3 (IntAct/BioGRID) [PMID 30833792]; P2RY6 (IntAct/BioGRID) [PMID 30833792]; PA2G4 (IntAct) [PMID 33479117]; PABPC1 (BioGRID) [PMID 26344197]; PABPC4 (BioGRID) [PMID 26344197]; PAX3 (BIND) [PMID 15688035].
RPL39 interacts with PDZD8 (BioGRID) [PMID 35271311]; PER2 (BioGRID) [PMID 35122331]; PHB1 (BioGRID) [PMID 27025967]; PLEKHA4 (BioGRID) [PMID 31091453]; POLR2A (BIND) [PMID 15899964]; POLRMT (BIND) [PMID 16079853]; PSPC1 (BioGRID) [PMID 35271311]; PTPN11 (IntAct) [PMID 31585087]; PTPN6 (IntAct/BioGRID) [PMID 31980649]; PTPRA (IntAct) [PMID 31585087]; RACK1 (IntAct) [PMID 25901680, 29143818]; RB1 (BIND) [PMID 15716956, 15949438]; RBBP7 (IntAct/BioGRID) [PMID 27705803]; RBL2 (BIND) [PMID 15525513, 15949438]; RBM3 (BioGRID) [PMID 26472337]; RHOBTB1 (BIND) [PMID 15949438]; RNF31 (BioGRID) [PMID 27545878]; RPL10A (IntAct) [PMID 25901680, 29143818]; RPL10L (IntAct) [PMID 25901680, 29143818, 33479117]; RPL11 (IntAct/BioGRID) [PMID 25901680, 29143818, 33479117, 35271311]; RPL13 (IntAct) [PMID 25901680, 29143818, 33479117]; RPL13A (IntAct) [PMID 25901680, 29143818, 33479117]; RPL14 (IntAct) [PMID 25901680, 29143818, 33479117]; RPL15 (IntAct) [PMID 25901680, 29143818, 33479117]; RPL17 (IntAct) [PMID 25901680, 29143818, 33479117].
RPL39 interacts with RPL18 (IntAct) [PMID 25901680, 29143818, 33479117]; RPL18A (IntAct) [PMID 25901680, 29143818, 33479117]; RPL19 (IntAct/BioGRID) [PMID 25901680, 29143818, 33479117, 35271311]; RPL21 (IntAct) [PMID 25901680, 29143818, 33479117]; RPL22 (IntAct) [PMID 25901680, 29143818, 33479117]; RPL23 (IntAct/BioGRID) [PMID 25901680, 26344197, 29143818]; RPL23A (IntAct) [PMID 25901680, 29143818, 33479117]; RPL24 (IntAct) [PMID 25901680, 29143818, 33479117]; RPL26 (IntAct) [PMID 25901680, 29143818, 33479117]; RPL27 (IntAct) [PMID 25901680, 29143818, 33479117]; RPL27A (IntAct) [PMID 25901680, 29143818, 33479117]; RPL28 (IntAct) [PMID 25901680, 29143818, 33479117]; RPL29 (IntAct) [PMID 25901680, 29143818, 33479117]; RPL3 (IntAct) [PMID 25901680, 29143818, 33479117]; RPL30 (IntAct) [PMID 25901680, 29143818, 33479117]; RPL31 (IntAct) [PMID 25901680, 29143818]; RPL32 (IntAct/BioGRID) [PMID 25901680, 26344197, 29143818, 33479117]; RPL34 (IntAct) [PMID 25901680, 29143818, 33479117]; RPL35 (IntAct) [PMID 25901680, 29143818, 33479117]; RPL35A (IntAct/BioGRID) [PMID 25901680, 26344197, 29143818, 33479117]; RPL36 (IntAct) [PMID 25901680, 29143818, 33479117]; RPL36A (IntAct) [PMID 25901680, 29143818, 33479117]; RPL37 (IntAct) [PMID 25901680, 29143818, 33479117]; RPL37A (IntAct/BioGRID) [PMID 25901680, 26344197, 29143818, 33479117]; RPL38 (IntAct) [PMID 25901680, 29143818, 33479117].
RPL39 interacts with RPL3L (BioGRID) [PMID 26344197]; RPL4 (IntAct) [PMID 25901680, 29143818, 33479117]; RPL41 (IntAct) [PMID 25901680, 29143818]; RPL5 (IntAct/BioGRID) [PMID 25901680, 29143818, 33479117, 35271311]; RPL6 (IntAct) [PMID 25901680, 29143818, 33479117]; RPL7 (IntAct) [PMID 25901680, 29143818, 33479117]; RPL7A (IntAct) [PMID 25901680, 29143818, 33479117]; RPL8 (IntAct) [PMID 25901680, 29143818, 33479117]; RPL9 (IntAct/BioGRID) [PMID 25901680, 26344197, 29143818, 33479117]; RPL9P7 (IntAct/BioGRID) [PMID 25901680, 26344197, 29143818, 33479117]; RPL9P8 (IntAct/BioGRID) [PMID 25901680, 26344197, 29143818, 33479117]; RPS10 (IntAct) [PMID 25901680, 29143818]; RPS11 (IntAct) [PMID 25901680, 29143818]; RPS12 (IntAct) [PMID 29143818]; RPS13 (IntAct) [PMID 25901680, 29143818]; RPS14 (IntAct) [PMID 25901680, 29143818]; RPS15 (IntAct/BioGRID) [PMID 25901680, 26344197, 29143818]; RPS15A (IntAct) [PMID 25901680, 29143818]; RPS16 (IntAct/BioGRID) [PMID 25901680, 29143818, 35271311]; RPS17 (IntAct) [PMID 25901680, 29143818]; RPS18 (IntAct/BioGRID) [PMID 25901680, 26344197, 29143818]; RPS19 (IntAct) [PMID 25901680, 29143818]; RPS2 (IntAct) [PMID 25901680, 29143818]; RPS20 (IntAct) [PMID 25901680, 29143818]; RPS21 (IntAct) [PMID 25901680, 29143818].
RPL39 interacts with RPS23 (IntAct) [PMID 25901680, 29143818]; RPS24 (IntAct) [PMID 25901680, 29143818]; RPS25 (IntAct) [PMID 25901680, 29143818]; RPS26 (IntAct) [PMID 25901680, 29143818]; RPS27 (IntAct) [PMID 25901680, 29143818]; RPS27A (IntAct) [PMID 25901680, 29143818]; RPS28 (IntAct) [PMID 25901680, 29143818]; RPS29 (IntAct) [PMID 25901680, 29143818]; RPS3 (IntAct) [PMID 25901680, 29143818]; RPS3A (IntAct/BioGRID) [PMID 25901680, 26344197, 29143818]; RPS4X (IntAct/BioGRID) [PMID 25901680, 26344197, 29143818]; RPS5 (IntAct) [PMID 25901680, 29143818]; RPS6 (IntAct/BioGRID) [PMID 25901680, 29143818, 29568061]; RPS7 (IntAct) [PMID 25901680, 29143818]; RPS8 (IntAct) [PMID 25901680, 29143818]; RPS9 (IntAct/BioGRID) [PMID 25901680, 26344197, 29143818]; RPSA (IntAct) [PMID 25901680, 29143818]; S100A9 (IntAct) [PMID 28152021]; SEC61B (BioGRID) [PMID 35271311]; SMARCA4 (BIND) [PMID 15780937]; SMURF1 (BioGRID) [PMID 34662580]; SOCS1 (IntAct/BioGRID) [PMID 31980649]; SOX2 (BioGRID) [PMID 35140242]; SOX5 (BioGRID) [PMID 35140242]; SP1 (BIND) [PMID 11314031, 15674334].
RPL39 interacts with SP3 (BIND) [PMID 11314031]; SRP68 (BioGRID) [PMID 35271311]; SRP9 (BioGRID) [PMID 35271311]; SSB (BioGRID) [PMID 35271311]; STAT1 (IntAct) [PMID 31585087]; SUV39H2 (IntAct/BioGRID) [PMID 27705803]; SYK (IntAct/BioGRID) [PMID 32707033]; TAF1 (BIND) [PMID 15899964]; TAF4B (BIND) [PMID 15601843]; TAGLN (IntAct) [PMID 32774160]; TEX101 (BioGRID) [PMID 30097533]; TLX2 (BioGRID) [PMID 35140242]; TNF (BioGRID) [PMID 27545878]; TP53 (BIND) [PMID 15660129, 15674334, 15856012, 15989967, 16009130]; TP63 (BIND) [PMID 15856012]; TP73 (BIND) [PMID 15856012, 15893728]; TRIM67 (BioGRID) [PMID 36215168]; TRIP12 (IntAct/BioGRID) [PMID 27705803]; UBA52 (IntAct) [PMID 25901680, 29143818, 33479117]; VMP1 (IntAct/BioGRID) [PMID 30833792]; ZBTB17 (BIND) [PMID 15856024, 16142238]; ZBTB2 (BioGRID) [PMID 33301849]; ZC3H18 (BioGRID) [PMID 29298432]; ZNF211 (IntAct/BioGRID) [PMID 27705803].
RPL39 is in a complex with ACTA2 (CORUM) [PMID 12777385]; ACTG2 (CORUM) [PMID 12777385]; BRIX1 (CORUM) [PMID 12777385]; DDX21 (CORUM) [PMID 12777385]; DHX9 (CORUM) [PMID 12777385]; EBNA1BP2 (CORUM) [PMID 12777385]; EEF1A1 (CORUM) [PMID 12777385]; EEF2 (CORUM) [PMID 12777385]; FAU (CORUM) [PMID 14681386]; FBL (CORUM) [PMID 12777385]; GNL3 (CORUM) [PMID 12777385]; H1-10 (CORUM) [PMID 12777385]; H1-3 (CORUM) [PMID 12777385]; H2BC14 (CORUM) [PMID 12777385]; HNRNPA1 (CORUM) [PMID 12777385]; HNRNPM (CORUM) [PMID 12777385]; HNRNPU (CORUM) [PMID 12777385]; IGF2BP1 (CORUM) [PMID 12777385]; ILF2 (CORUM) [PMID 12777385]; ILF3 (CORUM) [PMID 12777385]; LUC7L2 (CORUM) [PMID 12777385]; LYAR (CORUM) [PMID 12777385]; MYBBP1A (CORUM) [PMID 12777385]; NAP1L1 (CORUM) [PMID 12777385]; NCL (CORUM) [PMID 12777385].
RPL39 is in a complex with NOLC1 (CORUM) [PMID 12777385]; NOP56 (CORUM) [PMID 12777385]; NOP58 (CORUM) [PMID 12777385]; NPM1 (CORUM) [PMID 12777385]; PWP1 (CORUM) [PMID 12777385]; RBM28 (CORUM) [PMID 12777385]; RNA28S5 (IntAct) [PMID 14681455, 25901680, 26684695, 30075139, 34081545, 36517592]; RNA5-8S5 (IntAct) [PMID 14681455, 25901680, 26684695, 30075139, 34081545, 36517592]; RNA5S17 (IntAct) [PMID 14681455, 25901680, 26684695, 30075139, 34081545, 36517592]; RPL10 (IntAct/CORUM) [PMID 12777385, 14681386, 14681455, 25901680, 26684695, 30075139 and 2 more]; RPL10A (IntAct/CORUM) [PMID 12777385, 14681386, 14681455, 25901680, 26684695, 30075139 and 2 more]; RPL11 (IntAct/CORUM) [PMID 12777385, 14681386, 14681455, 25901680, 26684695, 30075139 and 2 more]; RPL12 (IntAct/CORUM) [PMID 12777385, 14681386, 14681455, 25901680, 26684695, 30075139 and 2 more]; RPL13 (IntAct/CORUM) [PMID 12777385, 14681386, 14681455, 25901680, 26684695, 30075139 and 2 more]; RPL13A (IntAct/CORUM) [PMID 12777385, 14681386, 14681455, 25901680, 26684695, 30075139 and 2 more]; RPL14 (IntAct/CORUM) [PMID 12777385, 14681386, 14681455, 25901680, 26684695, 30075139 and 2 more]; RPL15 (IntAct/CORUM) [PMID 12777385, 14681386, 14681455, 25901680, 26684695, 30075139 and 2 more]; RPL17 (IntAct/CORUM) [PMID 12777385, 14681386, 14681455, 25901680, 26684695, 30075139 and 2 more]; RPL18 (IntAct/CORUM) [PMID 12777385, 14681386, 14681455, 25901680, 26684695, 30075139 and 2 more]; RPL18A (IntAct/CORUM) [PMID 12777385, 14681386, 14681455, 25901680, 26684695, 30075139 and 2 more]; RPL19 (IntAct/CORUM) [PMID 12777385, 14681386, 14681455, 25901680, 26684695, 30075139 and 2 more]; RPL21 (IntAct/CORUM) [PMID 12777385, 14681386, 14681455, 25901680, 26684695, 30075139 and 2 more]; RPL22 (CORUM) [PMID 12777385, 14681386]; RPL23 (IntAct/CORUM) [PMID 12777385, 14681386, 14681455, 25901680, 26684695, 30075139 and 2 more]; RPL23A (IntAct/CORUM) [PMID 12777385, 14681386, 14681455, 25901680, 26684695, 30075139 and 2 more].
RPL39 is in a complex with RPL24 (IntAct/CORUM) [PMID 12777385, 14681386, 14681455, 25901680, 26684695, 30075139 and 2 more]; RPL26 (CORUM) [PMID 12777385, 14681386]; RPL27 (IntAct/CORUM) [PMID 12777385, 14681386, 14681455, 25901680, 26684695, 30075139 and 2 more]; RPL27A (IntAct/CORUM) [PMID 12777385, 14681386, 14681455, 25901680, 26684695, 30075139 and 2 more]; RPL28 (IntAct/CORUM) [PMID 12777385, 14681386, 14681455, 25901680, 26684695, 30075139 and 2 more]; RPL29 (IntAct/CORUM) [PMID 12777385, 14681386, 14681455, 25901680, 26684695, 30075139 and 2 more]; RPL3 (IntAct/CORUM) [PMID 12777385, 14681386, 14681455, 25901680, 30075139]; RPL30 (IntAct/CORUM) [PMID 12777385, 14681386, 14681455, 25901680, 26684695, 30075139 and 2 more]; RPL31 (IntAct/CORUM) [PMID 12777385, 14681386, 14681455, 25901680, 26684695, 30075139 and 2 more]; RPL32 (IntAct/CORUM) [PMID 12777385, 14681386, 14681455, 25901680, 26684695, 30075139 and 2 more]; RPL34 (IntAct/CORUM) [PMID 14681386, 14681455, 25901680, 26684695, 30075139, 34081545 and 1 more]; RPL35 (IntAct/CORUM) [PMID 12777385, 14681386, 14681455, 25901680, 26684695, 30075139 and 2 more]; RPL35A (IntAct/CORUM) [PMID 12777385, 14681386, 14681455, 25901680, 26684695, 30075139 and 2 more]; RPL36 (IntAct/CORUM) [PMID 12777385, 14681386, 14681455, 25901680, 26684695, 30075139 and 2 more]; RPL36A (IntAct/CORUM) [PMID 12777385, 14681386, 14681455, 25901680, 26684695, 30075139 and 2 more]; RPL37 (IntAct/CORUM) [PMID 14681386, 14681455, 25901680, 26684695, 30075139, 34081545 and 1 more]; RPL37A (IntAct/CORUM) [PMID 12777385, 14681386, 14681455, 25901680, 26684695, 30075139 and 2 more]; RPL38 (IntAct/CORUM) [PMID 14681386, 14681455, 25901680, 26684695, 30075139, 34081545 and 1 more]; RPL3L (IntAct) [PMID 14681455, 25901680, 26684695, 30075139, 34081545, 36517592]; RPL4 (IntAct/CORUM) [PMID 12777385, 14681386, 14681455, 25901680, 26684695, 30075139 and 2 more]; RPL41 (IntAct/CORUM) [PMID 14681386, 14681455, 25901680, 26684695, 30075139, 34081545 and 1 more]; RPL5 (IntAct/CORUM) [PMID 12777385, 14681386, 14681455, 25901680, 26684695, 30075139 and 2 more]; RPL6 (IntAct/CORUM) [PMID 12777385, 14681386, 14681455, 25901680, 26684695, 30075139 and 2 more]; RPL7 (IntAct/CORUM) [PMID 12777385, 14681386, 14681455, 25901680, 26684695, 30075139 and 2 more]; RPL7A (IntAct/CORUM) [PMID 12777385, 14681386, 14681455, 25901680, 26684695, 30075139 and 2 more].
RPL39 is in a complex with RPL8 (IntAct/CORUM) [PMID 12777385, 14681386, 14681455, 25901680, 26684695, 30075139 and 2 more]; RPL9 (IntAct/CORUM) [PMID 12777385, 14681386, 14681455, 25901680, 26684695, 30075139 and 2 more]; RPL9P7 (IntAct/CORUM) [PMID 12777385, 14681386, 14681455, 25901680, 26684695, 30075139 and 2 more]; RPL9P8 (IntAct/CORUM) [PMID 12777385, 14681386, 14681455, 25901680, 26684695, 30075139 and 2 more]; RPLP0 (IntAct/CORUM) [PMID 12777385, 14681386, 14681455, 25901680, 26684695, 30075139 and 2 more]; RPLP1 (IntAct/CORUM) [PMID 12777385, 14681386, 14681455, 25901680, 26684695, 30075139 and 2 more]; RPLP2 (IntAct/CORUM) [PMID 12777385, 14681386, 14681455, 25901680, 26684695, 30075139 and 2 more]; RPS10 (CORUM) [PMID 14681386]; RPS11 (CORUM) [PMID 12777385, 14681386]; RPS12 (CORUM) [PMID 12777385, 14681386]; RPS13 (CORUM) [PMID 12777385, 14681386]; RPS14 (CORUM) [PMID 12777385, 14681386]; RPS15 (CORUM) [PMID 12777385, 14681386]; RPS15A (CORUM) [PMID 12777385, 14681386]; RPS16 (CORUM) [PMID 12777385, 14681386]; RPS17 (CORUM) [PMID 12777385, 14681386]; RPS18 (CORUM) [PMID 12777385, 14681386]; RPS19 (CORUM) [PMID 14681386]; RPS2 (CORUM) [PMID 12777385, 14681386]; RPS20 (CORUM) [PMID 14681386]; RPS21 (CORUM) [PMID 14681386]; RPS23 (CORUM) [PMID 12777385, 14681386]; RPS24 (CORUM) [PMID 12777385, 14681386]; RPS25 (CORUM) [PMID 14681386]; RPS26 (CORUM) [PMID 14681386].
RPL39 is in a complex with RPS27 (CORUM) [PMID 14681386]; RPS27A (CORUM) [PMID 14681386]; RPS28 (CORUM) [PMID 14681386]; RPS29 (CORUM) [PMID 12777385, 14681386]; RPS3 (CORUM) [PMID 14681386]; RPS3A (CORUM) [PMID 12777385, 14681386]; RPS4X (CORUM) [PMID 14681386]; RPS4Y1 (CORUM) [PMID 14681386]; RPS5 (CORUM) [PMID 14681386]; RPS6 (CORUM) [PMID 12777385, 14681386]; RPS7 (CORUM) [PMID 12777385, 14681386]; RPS8 (CORUM) [PMID 12777385, 14681386]; RPS9 (CORUM) [PMID 12777385, 14681386]; RPSA (CORUM) [PMID 14681386]; RSL1D1 (CORUM) [PMID 12777385]; SCYL2 (CORUM) [PMID 12777385]; SLC25A5 (CORUM) [PMID 12777385]; SNU13 (CORUM) [PMID 12777385]; SRP14 (CORUM) [PMID 12777385]; SRPK1 (CORUM) [PMID 12777385]; TCOF1 (CORUM) [PMID 12777385]; TOP1 (CORUM) [PMID 12777385]; TUBA1A (CORUM) [PMID 12777385]; TUBB1 (CORUM) [PMID 12777385]; TUFM (CORUM) [PMID 12777385].
RPL39 is in a complex with U2AF1 (CORUM) [PMID 12777385]; U2AF2 (CORUM) [PMID 12777385]; UBA52 (IntAct/CORUM) [PMID 14681386, 14681455, 25901680, 26684695, 30075139, 34081545 and 1 more]; YBX1 (CORUM) [PMID 12777385].